Organism: Arabidopsis thaliana
Source: miEAA, miRBase Cluster precursor

microRNAs (3):
- ath-MIR5654
- ath-MIR829
- ath-MIR400

microRNA set: chr1 11785936 11834226
